BRD2 (bromodomain containing 2)
Homo sapiens, ChIP-Atlas target genes

Method: ChIP-seq peaks within 5 kb of the transcription start site, averaged over public experiments; at most 1,000 genes are listed

Genes ranked by mean peak score (1000):
LRP6, SAR1B, EIF2D, MRPL39, ANP32E, PCIF1, DOHH, TANK, NRDC, MNAT1, PRMT2IP, MCU, AGPAT4, GTF3C5, NFKBIL1, ATP6V1G2, DDX39B, SF3B3, COG4, PBLD, HNRNPH3, RBM34, DDX50, UBE3B, EEF1AKMT4-ECE2,
EEF1AKMT4, ALG3, NR1H3, ACP2, MYH7B, GSS, SLC16A7, PPP1R8, HEXIM2, SNRPB, TXNDC15, MRPS7, GGA3, TM9SF4, GTF3C6, RRP15, INO80D, PLEKHM3, TRDMT1, HMGCL, NSFL1C, RPL11, SNRNP70, TMEM242, DCAF8,
MRPL58, USP21, ACYP2, ETAA1, NDUFB1, CPSF2, GPN1, CCDC121, RPL5, UBE2L3, TAF6, CNPY4, DDX6, RPS7, MBTPS2, RPS10-NUDT3, RPS10, RPS3A, RPL35, ARPC5L, RPL15, NKIRAS1, RPS3, NDUFS2, ADAMTS4,
TRUB1, CSNK1G3, RPS6, C8orf33, CHEK1, COQ9, CIAPIN1, PSMD8, GADD45GIP1, QTRT1, GOSR1, RPL29, TARDBP, ZNF621, NELFA, EIF4G3, RPS15, EPC1, SUPT7L, SLC4A1AP, TM2D1, NFYC, NUDT1, MRM2, RPL32,
KAT6A, RCC1L, RITA1, DDX54, RPL31, KRR1, COMMD1, LRCH3, RPL37A, ATXN7L2, CHURC1-FNTB, CHURC1, PFDN4, BMS1, CSNK1A1, RPL34, PSMC3, NDUFA12, MRPL48, IPO9, RNF220, MATR3, YWHAE, SPATA17, GPATCH2,
TOR1A, TATDN3, NSL1, RPRD2, MOCS3, DPM1, TOMM22, TSNAXIP1, RANBP10, UHMK1, PPP4R3A, REXO5, ERI2, POFUT1, PLAGL2, SUGCT, MPLKIP, ELOB, TSC1, GFI1B, NACA, LRRC37A3, UBIAD1, NOM1, MKLN1,
NFU1, NDUFS4, ELAC1, MYO9B, HAUS8, MRPL42, VPS52, RPS18, CCT2, SUMF1, HNRNPUL1, VPS25, SEC62, RPL24, COPZ1, RPL18A, RPL6, GTF2IRD2B, MPDU1, LOC100996842, CD68, EIF3A, PRRC2A, CCT4, AIF1,
RPS5, LSM14A, RPS14, POLR2J3, LUZP1, SLTM, PSMB4, ATG4D, FBXW4, NARF, ZCCHC3, HNRNPM, NOB1, NIP7, COG8, PPM1G, TOPORS, TZMP1, SUB1, MARCHF7, DDX47, EEF1AKMT2, USP40, RPL17-C18orf32, RPL17,
PSMD5, RPS28, NDUFA7, IBA57, OGA, GTF3C3, MRPL1, TCERG1, TRIT1, PRADC1, CCT7, DPY19L4, SERBP1, TPGS1, SIL1, TSPAN10, NPLOC4, SUGP1, MAU2, SMARCE1, TTC17, EXOSC10, TSLIG3B, DYNC2I2, USP54,
KANSL2, LSM5, SUCLG2, RNF26, AAR2, TMBIM6, SELENOT, RPS4X, USE1, C18orf32, TSEN15, UQCC2, TAF15, RAD23B, PNRC2, RPTOR, PSMB6, GPATCH3, ZNF770, TSSK6, NDUFA13, MDM4, SNRNP35, PSMD12, RPL13A,
MED28, ZSWIM1, RFX3, TAF5, RACK1, PCNP, COX10, RAD23A, MRPL3, POLR2C, INKA2, MITD1, RSL1D1, POLR2M, MRPL27, EME1, ANKRD40, DDX20, TIMM44, TMEM238, RPL28, PRCC, NSRP1, ACBD6, XRRA1,
SPCS2, USHBP1, FAM204A, SDF4, B3GALT6, RPS15A, BABAM1, PSMA2, MRPL32, MRPL20, ZNF296, GEMIN7, USP47, ZNF317, ZNF101, SEPTIN7, OTUB1, BRIX1, NPM1, SMG5, MTF2, B3GALT4, NGRN, SLC71A1, ATP13A1,
KDM5C, FEM1A, MRPL21, IGHMBP2, TMEM79, SNRPE, C6orf89, UPF1, COPS4, RANBP3, NDUFAF1, TMEM101, HNRNPA3, PGGT1B, MAML1, DENR, ZC3HC1, AVL9, PPT1, EIF3G, ZMYND12, PPCS, CCDC30, TAB1, ZWILCH,
RPL4, SRCAP, LOC730183, KEAP1, MRPS10, RBM12, CPNE1, CWC25, STRN4, FKRP, PPIL1, AGK, SPG11, CASC3, NMT1, DCAKD, RBM14-RBM4, RBM14, CORO1C, CNNM2, MAN2C1, PHB2, ZNF195, WDR48, SCN11A,
SNRPD1, CAD, DOT1L, RPS19, RNF6, SLC5A6, ATRAID, MAK16, KIF5B, DIDO1, NDUFS3, KBTBD4, GDI2, TANGO6, NUP54, ASH2L, EPC2, RBM15, LIN9, ZNF34, RPL8, LYPLAL1, RHBDD3, EWSR1, GPKOW,
FAIM, EMSY, TMEM217, TBC1D22B, GET3, ZNF124, SRSF4, WASF2, CRADD, RIMOC1, VPS16, PCED1A, CWC22, GOLGA4, TOLLIP, NCOA5, MRPS35, NDUFC2-KCTD14, NDUFC2, RPS11, RPL7A, MED22, RPS29, MAPK6, ALG1,
PODNL1, PYURF, PIGY, HERC3, ZNF561, KHDRBS1, SRRM2, EED, DCAF15, CUL5, KNTC1, C22orf39, PSMB5, TJAP1, ZMPSTE24, SART1, RPL27, ZNF629, COQ5, DDX1, RPL13, RPL37, CEP20, COMT, ZC3H6,
GNPAT, FSAF1, DNTTIP2, TRIP4, ENGASE, PFDN2, NIT1, ZKSCAN1, SRSF6, TAS1R1, NOL9, EIF3E, TXNRD2, KRCC1, ZNF830, CCT6B, ANAPC1, WDR43, PSMF1, SPC24, XTBD1, KMT5B, ZNF280D, ZNF143, RNF10,
AP3S1, RPL26, HNRNPA0, PARL, EIF3D, ZNF121, ZNF497, RBM22, ARFGEF2, AARS2, STXBP3, BBS1, CSE1L, ZNF574, EIF2B5, CKS2, VWA8, MPZ, AZIN1, TRA2B, TMA16, SOX6, C11orf58, BTF3, ACIN1,
SFT2D3, PRDM15, TACO1, SDHC, DRC9, POLA2, TRIP11, XKR6, TEFM, YARS2, RPL35A, ZNF518A, IMPACT, ZCCHC4, COPS6, RPL38, C1orf53, PTCD2, MRPS27, BCL2L13, HDAC4, GPATCH4, AP3S2, NAPEPLD, C14orf119,
PTBP1, COX8A, EIF4G1, THBS4, MTX3, TOR1AIP1, XRN2, ZFAND1, BPTF, DNAJA3, ARIH1, SENP6, CITED2, RPS8, NTMT1, SELENOF, HS2ST1, ST7L, CAPZA1, NAA25, ANKRD13C, SSRP1, P2RX3, INTS15, TNKS,
GID8, HSPA8, UQCRH, LRRC41, ZER1, TOMM7, USP1, RPF1, TOR1AIP2, MTCH2, SLIRP, ALKBH1, ABTB1, FASTKD4, COQ8A, UNC50, COA5, PRKAA1, ZNF22, AHCY, MICOS10-NBL1, MICOS10, TMEM260, PEPD, ERCC4,
ATAD2, S100A13, DBT, GTF2A2, TMEM18, WARS2, SLC24A1, INTS14, CHTOP, GPR107, CCDC88A, RPAP1, PPP4R3B, TMEM128, UBA52, NAE1, SPIDR, ZNF197, TAF3, CDKAL1, COA1, MTMR2, STMN3, RTEL1, HNRNPR,
TAF4, UTP11, GAL3ST3, CCDC59, RNF169, NKIRAS2, DNAJC7, NOTCH1, RSF1, AAMDC, RPP21, SF3B2, TAF7, PSMC1, ACTR8, MYSM1, LATS1, PTCD3, POLR1A, RMND5B, MTREX, DHX29, C19orf12, RABEP1, CHCHD5,
CREBZF, MICU2, TMEM168, CCT5, ATPSCKMT, USP24, MIA3, VMA12, POLDIP2, RAD54L2, GCN1, INO80, NDUFB5, MRPL47, PSMB7, DNPH1, ACBD3, ZCCHC10, UFC1, MRPL44, EIF2S2, NCOA6, DHPS, UBA2, CYC1,
KATNBL1, PHKG2, ATP5MF-PTCD1, ATP5MF, ALG8, SLC35A3, ZBTB45, DPY30, PSMD14, FBXW8, TMEM80, DEAF1, OCIAD1, ZNF207, RUVBL1, GDI1, CHCHD2, KLHL20, TP53BP2, CDC27, EIF3M, MAGEF1, TMEM222, CSDE1, LEMD3,
TRA2A, IQCH, AAGAB, NEK9, PCYT1A, SNF8, DUS1L, HSF1, BOP1, PPP2R1A, TRIM52, PCBP1, PHC3, FEM1B, GTF2I, RPL22, RBM28, ATXN7L3B, TYW3, CRYZ, DYNLT2, ERMARD, PRMT2, MRPL37, CYB5R5,
KDM2A, NME1-NME2, NME1, DBR1, RARS1, MAP2K7, GLO1, HECTD2, HTRA2, DQX1, SSBP2, SNX19, RMI1, HNRNPK, ZNF180, ARL1, BLOC1S2, RHNO1, FOXM1, TMEM94, DUSP12, AKIRIN2, DHX36, MRPS24, ARF6,
CCZ1B, ZBED8, L3MBTL2, HBS1L, GTF2H2C, THUMPD2, SMIM10L1, PRH1-TAS2R14, EEF1G, SNX13, TASOR, RPL10A, ZNF717, RICTOR, UBA3, ARL6IP5, DCPS, FOXJ3, TMBIM4, RAF1, GTF2H2C_2, TPRA1, KHDC4, ARMC8, RNF4,
NUP205, MRPS2, PIERCE1, EEFSEC, ERCC6L2, OVCA2, SFSWAP, BOD1L1, PCF11, SLC39A4, CPSF1, RBM27, ZNF875, RAB22A, FBXO21, USP42, NUP188, DOLK, RBM33, ZNF326, OAZ3, KPTN, ATP5MC2, MTLN, CCDC43,
EIF4B, ST3GAL3, MRPL9, DCP1A, PUF60, MCM2, ZSCAN25, MARCHF6, TRAPPC2L, GALNS, ZSWIM3, ACOT8, TLK2, FUS, UBXN8, ZNF7, WDR11, CIMAP1D, ZNF248, NLRX1, NSMAF, GTF2H2, UFL1, INTS9, HMBOX1,
KLHL11, SLC30A5, PPAN-P2RY11, PPAN, MRPL45, ANGPTL6, DDX23, ETFA, DNAJC11, TP53RK, DRC8, PNN, PMPCB, CLNS1A, TRAPPC6B, MPI, MCL1, RPL27A, POMK, TUBGCP3, PDXDC1, SBNO2, YTHDC2, NDUFA9, AKAP3,
DR1, PIGW, MYO19, TVP23B, SLC13A3, NLE1, RPUSD3, DHX9, USP36, USF1, TOMM40L, APOA2, DDX59, LEMD2, ZDHHC17, THUMPD3, MANBAL, RFXANK, BORCS8, PSMD11, SPRTN, EXOC8, POLE4, EIF5, SRP9,
HMGN2, NSMCE4A, JAGN1, SCFD1, RALA, ZSCAN26, RPN1, FBXO4, BRPF3, SBNO1, RPL9, LIAS, ATRX, TEKT2, ADPRS, CSPP1, PRKAR1B, BZW2, ANKMY2, MSANTD2, COPS5, SLC9A8, POLB, ARL14EP, SLC15A4,
ZC3H4, STIP1, MMADHC, OXA1L, RAB24, PRELID1, SEC61G, NUDCD3, KLHDC4, ARL6IP4, CLASRP, CAPZA2, MRPS30, PTAR1, ZNF2, ATE1, RPS27A, CLHC1, NANP, SLC35A4, APBB3, IPO11, MRPL16, CDK12, CCDC174,
PTPA, CRAT, ALG10B, SDHAF2, CPSF7, CNBP, GATAD1, EXOSC3, TIMM50, MTRNR2L2, MSH3, DHFR, ZCCHC17, SNRNP40, WDR82, IWS1, ZNF414, UQCC6, MED4, CCDC137, AUH, SCAF8, ARHGEF7, SIN3B, SLC25A21,
COPB2, FARSA, CALR, CCNL1, TRMT11, RINT1, SYNRG, AQR, SNRPC, ZNF35, RUSF1, ILF3, MRPL19, MTR, RUFY1, RTN4IP1, QRSL1, P4HB, LDHB, FAM133B, CASD1, ZNF771, GMEB2, TMEM131, CCNC,
ZNF619, GABPB1, KMT2D, SMIM15, LONP1, CATSPERD, CYTH2, PPRC1, RPL30, TBL2, MBD3, LEO1, PSMA1, PUM1, ZNF672, GABPB2, GTF2IRD2, MMAA, HSPA9, SDCBP2, HUS1, SLC35H1, SMARCA4, AKAP10, TEPSIN,
NDUFAF8, FASTKD2, PSKH1, NDUFB4, RPSA, NDUFV2, PWWP2A, ZFX, BLOC1S6, YIPF6, PARK7, C6orf62, WDR97, MAF1, CCNT2, ARF1, CLCN7, MRFAP1, CPPED1, ASCC1, ANAPC16, COIL, ZNF18, RPS24, POLR3A,
MED1, SS18, ZCWPW2, AZI2, ZNF397, UBAP2L, LTAP1, CTNNB1, TSSC4, DDX17, EEF1E1, TUBD1, RPS6KB1, COPS7B, PPP1CC, MRPS9, TEN1, COX16, ACOX1, TMEM138, CYB561A3, NIPAL2, TAF8, CCND3, RBM5
